Organism: Homo sapiens
Source: Harmonizome dataset PFOCR Pathway Figure Associations 2024
Set type: pathway
Association: protein-pathway associations extracted from figures in published literature
Measurement: association by literature curation

Genes (13):
- CDC25A (cell division cycle 25A)
- JUN (Jun proto-oncogene, AP-1 transcription factor subunit)
- MYC (MYC proto-oncogene, bHLH transcription factor)
- DMP1 (dentin matrix acidic phosphoprotein 1)
- CDK4 (cyclin dependent kinase 4)
- APC (APC regulator of Wnt signaling pathway)
- CCND1 (cyclin D1)
- WNT1 (Wnt family member 1)
- MDM2 (MDM2 proto-oncogene)
- CTNNB1 (catenin beta 1)
- FOS (Fos proto-oncogene, AP-1 transcription factor subunit)
- DHFR (dihydrofolate reductase)
- GSK3B (glycogen synthase kinase 3 beta)

Gene list: PMC2759974__F1
MMTV mouse models and the diagnostic values of MMTV-like sequences in human breast cancer (Pathway Figure Optical Character Recognition, )
Study: PMC2759974
Link: https://pfocr.wikipathways.org/figures/PMC2759974__F1.html
